Organism: Canis lupus familiaris
Source: miRDB v6.0
Method: targets predicted by MirTarget, scored from 50 to 100; a score above 80 is most likely real

Predicted targets, score 80 to 90 (145):
- SNX31 (sorting nexin 31)
- MBOAT1 (membrane bound O-acyltransferase domain containing 1)
- SERPINB10 (serpin family B member 10)
- AFTPH (aftiphilin)
- LOC479185 (zinc finger protein 25)
- RNF145 (ring finger protein 145)
- PHTF2 (putative homeodomain transcription factor 2)
- TSC22D2 (TSC22 domain family member 2)
- CHMP1B (charged multivesicular body protein 1B)
- OTOGL (otogelin like)
- SOWAHA (sosondowah ankyrin repeat domain family member A)
- LOC484933 (zinc finger protein 791)
- ABHD18 (abhydrolase domain containing 18)
- JAK2 (Janus kinase 2)
- SNAP25 (synaptosome associated protein 25)
- RBM26 (RNA binding motif protein 26)
- SCEL (sciellin)
- DMXL2 (Dmx like 2)
- LRBA (LPS responsive beige-like anchor protein)
- LOC480491 (GTP:AMP phosphotransferase AK3, mitochondrial)
- PLCL2 (phospholipase C like 2)
- LRRN1 (leucine rich repeat neuronal 1)
- CNTNAP4 (contactin associated protein family member 4)
- DLG2 (discs large MAGUK scaffold protein 2)
- NMNAT3 (nicotinamide nucleotide adenylyltransferase 3)
- CPD (carboxypeptidase D)
- ADCY9 (adenylate cyclase 9)
- TCERG1 (transcription elongation regulator 1)
- AFG3L2 (AFG3 like matrix AAA peptidase subunit 2)
- B4GALT4 (beta-1,4-galactosyltransferase 4)
- WSB1 (WD repeat and SOCS box containing 1)
- RPS6KB1 (ribosomal protein S6 kinase B1)
- GSTCD (glutathione S-transferase C-terminal domain containing)
- VANGL1 (VANGL planar cell polarity protein 1)
- CYSLTR1 (cysteinyl leukotriene receptor 1)
- ZDHHC7 (zinc finger DHHC-type palmitoyltransferase 7)
- DHX57 (DExH-box helicase 57)
- UBE2D3 (ubiquitin conjugating enzyme E2 D3)
- BCL2L11 (BCL2 like 11)
- DNASE1L3 (deoxyribonuclease 1L3)
- C37H2orf69 (chromosome 37 C2orf69 homolog)
- TAB3 (TGF-beta activated kinase 1 (MAP3K7) binding protein 3)
- UBXN7 (UBX domain protein 7)
- SELENOF (selenoprotein F)
- ZFAND5 (zinc finger AN1-type containing 5)
- LOC481675 (zinc finger protein OZF)
- ZFP36L1 (ZFP36 ring finger protein like 1)
- VPS26A (VPS26, retromer complex component A)
- LOC100688940 (protein BEX1-like)
- B4GALT1 (beta-1,4-galactosyltransferase 1)
- BCL2L13 (BCL2 like 13)
- ZBTB4 (zinc finger and BTB domain containing 4)
- TNFRSF11B (TNF receptor superfamily member 11b)
- CDON (cell adhesion associated, oncogene regulated)
- SPTLC1 (serine palmitoyltransferase long chain base subunit 1)
- SEC24A (SEC24 homolog A, COPII coat complex component)
- PLCXD2 (phosphatidylinositol specific phospholipase C X domain containing 2)
- ST8SIA4 (ST8 alpha-N-acetyl-neuraminide alpha-2,8-sialyltransferase 4)
- KPNA1 (karyopherin subunit alpha 1)
- FSD1L (fibronectin type III and SPRY domain containing 1 like)
- COPS2 (COP9 signalosome subunit 2)
- FBXO33 (F-box protein 33)
- FBXO34 (F-box protein 34)
- CBLB (Cbl proto-oncogene B)
- CLASP1 (cytoplasmic linker associated protein 1)
- GOLGA1 (golgin A1)
- RIN2 (Ras and Rab interactor 2)
- POLR3B (RNA polymerase III subunit B)
- SEC24C (SEC24 homolog C, COPII coat complex component)
- CDC42BPA (CDC42 binding protein kinase alpha)
- PRRC2C (proline rich coiled-coil 2C)
- RNF169 (ring finger protein 169)
- OPA1 (OPA1 mitochondrial dynamin like GTPase)
- RUFY3 (RUN and FYVE domain containing 3)
- REPS2 (RALBP1 associated Eps domain containing 2)
- RAD21 (RAD21 cohesin complex component)
- RAB11FIP2 (RAB11 family interacting protein 2)
- NTMT2 (N-terminal Xaa-Pro-Lys N-methyltransferase 2)
- PDXDC1 (pyridoxal dependent decarboxylase domain containing 1)
- USP42 (ubiquitin specific peptidase 42)
- DCK (deoxycytidine kinase)
- ZBTB41 (zinc finger and BTB domain containing 41)
- LOC484341 (zinc finger protein 268-like)
- DSC1 (desmocollin 1)
- CNR1 (cannabinoid receptor 1)
- MIER3 (MIER family member 3)
- XRRA1 (X-ray radiation resistance associated 1)
- RNF20 (ring finger protein 20)
- SLC35F3 (solute carrier family 35 member F3)
- KIAA1210 (KIAA1210)
- BHLHE40 (basic helix-loop-helix family member e40)
- OTUD4 (OTU deubiquitinase 4)
- LAMP2 (lysosomal associated membrane protein 2)
- ZNF655 (zinc finger protein 655)
- AP1G1 (adaptor related protein complex 1 subunit gamma 1)
- HOXA1 (homeobox A1)
- NWD2 (NACHT and WD repeat domain containing 2)
- CA8 (carbonic anhydrase 8)
- ARSD (arylsulfatase D)
- MYBPC1 (myosin binding protein C1)
- HIC2 (HIC ZBTB transcriptional repressor 2)
- THRB (thyroid hormone receptor beta)
- TBPL1 (TATA-box binding protein like 1)
- LOC485143 (tripartite motif-containing protein 64)
- ITGB8 (integrin subunit beta 8)
- LOC100682968 (zinc finger protein 420)
- NCOA2 (nuclear receptor coactivator 2)
- GLCE (glucuronic acid epimerase)
- SRP9 (signal recognition particle 9)
- KLF6 (KLF transcription factor 6)
- ZKSCAN5 (zinc finger with KRAB and SCAN domains 5)
- LHX9 (LIM homeobox 9)
- KLRG1 (killer cell lectin like receptor G1)
- MAMDC2 (MAM domain containing 2)
- B3GNT5 (UDP-GlcNAc:betaGal beta-1,3-N-acetylglucosaminyltransferase 5)
- GPD1L (glycerol-3-phosphate dehydrogenase 1 like)
- NELFA (negative elongation factor complex member A)
- MED25 (mediator complex subunit 25)
- KLHL29 (kelch like family member 29)
- MB21D2 (Mab-21 domain containing 2)
- CHKA (choline kinase alpha)
- BTBD3 (BTB domain containing 3)
- PHACTR4 (phosphatase and actin regulator 4)
- LMO1 (LIM domain only 1)
- METAP1 (methionyl aminopeptidase 1)
- ESM1 (endothelial cell specific molecule 1)
- ADGRB3 (adhesion G protein-coupled receptor B3)
- ATMIN (ATM interactor)
- MED8 (mediator complex subunit 8)
- LSM8 (LSM8 homolog, U6 small nuclear RNA associated)
- TOM1L1 (target of myb1 like 1 membrane trafficking protein)
- ATP2B2 (ATPase plasma membrane Ca2+ transporting 2)
- MFSD6 (major facilitator superfamily domain containing 6)
- LOC100686484 (zinc finger protein 77)
- NIPAL4 (NIPA like domain containing 4)
- CRIM1 (cysteine rich transmembrane BMP regulator 1)
- EXOC6 (exocyst complex component 6)
- PNISR (PNN interacting serine and arginine rich protein)
- KPNB1 (karyopherin subunit beta 1)
- SFMBT1 (Scm like with four mbt domains 1)
- CLOCK (clock circadian regulator)
- PPP3R1 (protein phosphatase 3 regulatory subunit B, alpha)
- PKNOX2 (PBX/knotted 1 homeobox 2)
- POLQ (DNA polymerase theta)
- PEAK1 (pseudopodium enriched atypical kinase 1)

Predicted targets, score 90 to 100 (79):
- PRTG (protogenin)
- KLF15 (KLF transcription factor 15)
- SAMHD1 (SAM and HD domain containing deoxynucleoside triphosphate triphosphohydrolase 1)
- TMEM94 (transmembrane protein 94)
- OSBPL8 (oxysterol binding protein like 8)
- DEPTOR (DEP domain containing MTOR interacting protein)
- PPFIA1 (PTPRF interacting protein alpha 1)
- NOTCH2 (notch receptor 2)
- ABI3BP (ABI family member 3 binding protein)
- OSBPL3 (oxysterol binding protein like 3)
- NOVA1 (NOVA alternative splicing regulator 1)
- GSKIP (GSK3B interacting protein)
- RBBP7 (RB binding protein 7, chromatin remodeling factor)
- RNMT (RNA guanine-7 methyltransferase)
- HIPK3 (homeodomain interacting protein kinase 3)
- CBX7 (chromobox 7)
- DCBLD2 (discoidin, CUB and LCCL domain containing 2)
- HSP90B1 (heat shock protein 90 beta family member 1)
- LARP4 (La ribonucleoprotein 4)
- SLITRK1 (SLIT and NTRK like family member 1)
- LOX (lysyl oxidase)
- PAX5 (paired box 5)
- SIM1 (SIM bHLH transcription factor 1)
- BAZ2B (bromodomain adjacent to zinc finger domain 2B)
- SRSF7 (serine and arginine rich splicing factor 7)
- CLVS1 (clavesin 1)
- SLAIN2 (SLAIN motif family member 2)
- SPIRE1 (spire type actin nucleation factor 1)
- SESN3 (sestrin 3)
- WDR82 (WD repeat domain 82)
- MIDEAS (mitotic deacetylase associated SANT domain protein)
- SLC25A37 (solute carrier family 25 member 37)
- ZIC3 (Zic family member 3)
- DNAJC13 (DnaJ heat shock protein family (Hsp40) member C13)
- GBE1 (1,4-alpha-glucan branching enzyme 1)
- BCLAF1 (BCL2 associated transcription factor 1)
- RALGAPB (Ral GTPase activating protein non-catalytic subunit beta)
- RLF (RLF zinc finger)
- SGPP1 (sphingosine-1-phosphate phosphatase 1)
- EEF1E1 (eukaryotic translation elongation factor 1 epsilon 1)
- ANAPC16 (anaphase promoting complex subunit 16)
- PITPNB (phosphatidylinositol transfer protein beta)
- SYT16 (synaptotagmin 16)
- NEXMIF (neurite extension and migration factor)
- NUS1 (NUS1 dehydrodolichyl diphosphate synthase subunit)
- HAO1 (hydroxyacid oxidase 1)
- SIPA1L2 (signal induced proliferation associated 1 like 2)
- CDYL (chromodomain Y like)
- ATP2B1 (ATPase plasma membrane Ca2+ transporting 1)
- C2CD5 (C2 calcium dependent domain containing 5)
- ZFP36L2 (ZFP36 ring finger protein like 2)
- NEK7 (NIMA related kinase 7)
- CEP20 (centrosomal protein 20)
- TTC39B (tetratricopeptide repeat domain 39B)
- XPO7 (exportin 7)
- SEMA4G (semaphorin 4G)
- LOC119863934 (protocadherin alpha-12-like)
- DDX3X (DEAD-box helicase 3 X-linked)
- HYCC2 (hyccin PI4KA lipid kinase complex subunit 2)
- ZNF454 (zinc finger protein 454)
- RAD21L1 (RAD21 cohesin complex component like 1)
- KLHL42 (kelch like family member 42)
- NLN (neurolysin)
- SPRY4 (sprouty RTK signaling antagonist 4)
- ITSN2 (intersectin 2)
- PROX1 (prospero homeobox 1)
- ZBTB43 (zinc finger and BTB domain containing 43)
- KIF3B (kinesin family member 3B)
- PALS1 (protein associated with LIN7 1, MAGUK p55 family member)
- ZNF800 (zinc finger protein 800)
- SLC4A10 (solute carrier family 4 member 10)
- LOC119863909 (protocadherin alpha 13)
- USP33 (ubiquitin specific peptidase 33)
- EPC2 (enhancer of polycomb homolog 2)
- LOC111089960 (protocadherin alpha-7)
- CHIC1 (cysteine rich hydrophobic domain 1)
- YIPF6 (Yip1 domain family member 6)
- CREBRF (CREB3 regulatory factor)
- IPO8 (importin 8)

Transcript models since retired from RefSeq, score 80 or more (426):
XM_003432014, XM_003432483, XM_003432745, XM_003432964, XM_003435000, XM_003435479, XM_003435528, XM_003435590, XM_003639531, XM_005615259, XM_005615530, XM_005615929, XM_005617187, XM_005617188, XM_005617189, XM_005617190, XM_005617191, XM_005617325, XM_005617404, XM_005617705, XM_005618049, XM_005618050, XM_005618051, XM_005618052, XM_005618053,
XM_005618057, XM_005618058, XM_005618654, XM_005618773, XM_005618816, XM_005619039, XM_005619519, XM_005619520, XM_005619521, XM_005619522, XM_005619523, XM_005619524, XM_005619598, XM_005620305, XM_005621031, XM_005621032, XM_005621117, XM_005621118, XM_005621856, XM_005621857, XM_005621858, XM_005621897, XM_005621996, XM_005621998, XM_005621999,
XM_005622295, XM_005622532, XM_005622620, XM_005622625, XM_005622971, XM_005623010, XM_005623424, XM_005623518, XM_005623774, XM_005624697, XM_005625370, XM_005625371, XM_005626930, XM_005626932, XM_005627008, XM_005627009, XM_005627663, XM_005627992, XM_005628606, XM_005628641, XM_005628642, XM_005628655, XM_005628656, XM_005628821, XM_005628822,
XM_005629168, XM_005629169, XM_005629173, XM_005629180, XM_005629310, XM_005629372, XM_005629425, XM_005630010, XM_005630310, XM_005630329, XM_005630424, XM_005630426, XM_005630995, XM_005630996, XM_005631704, XM_005631982, XM_005632058, XM_005632159, XM_005632162, XM_005632163, XM_005632338, XM_005632339, XM_005632425, XM_005632426, XM_005632428,
XM_005632429, XM_005633416, XM_005633417, XM_005633418, XM_005633419, XM_005633420, XM_005633422, XM_005633423, XM_005633505, XM_005633506, XM_005634019, XM_005634283, XM_005634723, XM_005634725, XM_005634726, XM_005635021, XM_005635049, XM_005635051, XM_005635052, XM_005635053, XM_005635054, XM_005635055, XM_005636171, XM_005636534, XM_005636535,
XM_005636537, XM_005636618, XM_005636636, XM_005636637, XM_005637005, XM_005637389, XM_005637392, XM_005637407, XM_005637543, XM_005638136, XM_005638137, XM_005638154, XM_005638474, XM_005638541, XM_005638644, XM_005638646, XM_005638648, XM_005638649, XM_005638651, XM_005638652, XM_005638653, XM_005639043, XM_005639044, XM_005639045, XM_005639046,
XM_005639405, XM_005639406, XM_005639408, XM_005639409, XM_005639410, XM_005639411, XM_005639412, XM_005639413, XM_005639414, XM_005639415, XM_005639416, XM_005639417, XM_005639418, XM_005639419, XM_005639439, XM_005639441, XM_005639575, XM_005639759, XM_005640065, XM_005640209, XM_005640216, XM_005640396, XM_005640714, XM_005641148, XM_005641187,
XM_005641188, XM_005641189, XM_005641191, XM_005641432, XM_005641507, XM_014106296, XM_014106297, XM_014106298, XM_014106367, XM_014106368, XM_014106369, XM_014106375, XM_014106376, XM_014106568, XM_014106579, XM_014106586, XM_014106587, XM_014106588, XM_014106589, XM_014106590, XM_014106719, XM_014106943, XM_014107070, XM_014107071, XM_014107348,
XM_014107721, XM_014107724, XM_014107725, XM_014107730, XM_014107731, XM_014107732, XM_014107734, XM_014107738, XM_014107950, XM_014108110, XM_014108525, XM_014108745, XM_014108761, XM_014109189, XM_014109221, XM_014109223, XM_014109224, XM_014109225, XM_014109231, XM_014109232, XM_014109233, XM_014109378, XM_014109410, XM_014109411, XM_014109771,
XM_014109773, XM_014109774, XM_014109885, XM_014110087, XM_014110094, XM_014110095, XM_014110096, XM_014110097, XM_014110098, XM_014110099, XM_014110100, XM_014110101, XM_014110102, XM_014110103, XM_014110104, XM_014110105, XM_014110106, XM_014110107, XM_014110108, XM_014110243, XM_014110283, XM_014110450, XM_014110453, XM_014110455, XM_014110635,
XM_014110706, XM_014110749, XM_014110751, XM_014110752, XM_014110753, XM_014110754, XM_014110755, XM_014110756, XM_014110757, XM_014110758, XM_014110759, XM_014110904, XM_014110916, XM_014110950, XM_014110951, XM_014111039, XM_014111041, XM_014111042, XM_014111060, XM_014111065, XM_014111077, XM_014111078, XM_014111596, XM_014111644, XM_014111645,
XM_014111703, XM_014111720, XM_014111721, XM_014111722, XM_014111847, XM_014111856, XM_014111857, XM_014111987, XM_014111988, XM_014111989, XM_014111991, XM_014111992, XM_014111993, XM_014112077, XM_014112132, XM_014112134, XM_014112144, XM_014112147, XM_014112149, XM_014112153, XM_014112155, XM_014112707, XM_014112716, XM_014112735, XM_014112744,
XM_014112830, XM_014112833, XM_014112907, XM_014113199, XM_014113306, XM_014113307, XM_014113315, XM_014113316, XM_014113317, XM_014114203, XM_014114204, XM_014114205, XM_014114206, XM_014114207, XM_014114251, XM_014114867, XM_014114868, XM_014114985, XM_014115478, XM_014115502, XM_014115525, XM_014115526, XM_014115528, XM_014115529, XM_014115530,
XM_014115625, XM_014115955, XM_014116148, XM_014116296, XM_014116297, XM_014116671, XM_014116720, XM_014116864, XM_014117069, XM_014117114, XM_014117117, XM_014117387, XM_014117575, XM_014117612, XM_014117613, XM_014117619, XM_014117773, XM_014117832, XM_014117898, XM_014117926, XM_014117998, XM_014118014, XM_014118015, XM_014118118, XM_014118119,
XM_014118170, XM_014118601, XM_014118809, XM_014118810, XM_014118812, XM_014119017, XM_014119018, XM_014119019, XM_014119119, XM_014119142, XM_014119274, XM_014119361, XM_014119365, XM_014119366, XM_014119368, XM_014119427, XM_014119572, XM_014119573, XM_014119576, XM_014119578, XM_014119810, XM_014119990, XM_014120280, XM_014120281, XM_014120519,
XM_014120520, XM_014121095, XM_014121096, XM_014121097, XM_014121269, XM_014121400, XM_014121457, XM_014121566, XM_014121567, XM_014122112, XM_014122399, XM_014122526, XM_014122527, XM_014122532, XM_014122534, XM_014122535, XM_014122810, XM_531937, XM_532635, XM_534311, XM_535225, XM_535270, XM_535289, XM_535503, XM_536535,
XM_537352, XM_538412, XM_538441, XM_538509, XM_539006, XM_540138, XM_540941, XM_542729, XM_543973, XM_544931, XM_545071, XM_545499, XM_545567, XM_546000, XM_546261, XM_547151, XM_547259, XM_548891, XM_844427, XM_844506, XM_845564, XM_847511, XM_849133, XM_849396, XM_851068,
XM_851357

microRNA: cfa-miR-181a
